Relations of Homo sapiens NSMCE1 in MSigDB transcription factor motif sets, through Pathway Commons

NSMCE1 has its expression controlled by CBFA2T2; CBFA2T3; LEF1; MYOG; RUNX1; RUNX2; SP1; TCF3; ZNF423.